ketoacidosis
Homo sapiens, Harmonizome dataset HPO Gene-Disease Associations

Acidosis resulting from accumulation of ketone bodies. (Human Phenotype Ontology, HP_0001993)

Link: http://compbio.charite.de/hpoweb/showterm?id=HP:0001993
Set type: phenotype
Association: gene-phenotype associations by mapping disease genes to disease phenotypes
Measurement: association by data aggregation

Genes (16):
OXCT1 KCNJ11 CA5A ABCC8 MMUT GCK ACAT1 INS IVD PAX4 MCCC2 ACSF3 INSR BTD CYC1 GK
